# Trichothiodystrophy photosensitive

Organism: Homo sapiens
Source: Enrichr library Rare Diseases AutoRIF Gene Lists
Set type: genes associated with a disease
Resource: https://amp.pharm.mssm.edu/geneshot/

Genes (18):
XPC, REN, NPS, ERCC2, FGG, FECH, ERCC3, ERCC4, CPD, ERCC1, GTF2H5, GTF2E2, RNF113A, RAD1, CLDN3, XPA, PCNA, MPLKIP
